Organism: Homo sapiens
Source: miEAA, NPInter mature

microRNAs (127):
hsa-miR-1-3p hsa-miR-100-5p hsa-miR-1200 hsa-miR-1275 hsa-miR-129-2-3p hsa-miR-1295a hsa-miR-1298-5p hsa-miR-1303 hsa-miR-1306-3p hsa-miR-130a-3p hsa-miR-1323 hsa-miR-136-3p hsa-miR-142-3p hsa-miR-145-3p hsa-miR-147a hsa-miR-1539 hsa-miR-16-1-3p hsa-miR-182-3p hsa-miR-186-3p hsa-miR-191-3p hsa-miR-1915-3p hsa-miR-192-3p hsa-miR-196b-3p hsa-miR-19a-3p hsa-miR-19b-1-5p
hsa-miR-19b-2-5p hsa-miR-205-3p hsa-miR-206 hsa-miR-208a-3p hsa-miR-208b-3p hsa-miR-20a-3p hsa-miR-216a-3p hsa-miR-219a-5p hsa-miR-221-3p hsa-miR-25-3p hsa-miR-3064-3p hsa-miR-3065-3p hsa-miR-30c-1-3p hsa-miR-30c-2-3p hsa-miR-3119 hsa-miR-3163 hsa-miR-3164 hsa-miR-3184-3p hsa-miR-323a-3p hsa-miR-324-3p hsa-miR-326 hsa-miR-331-3p hsa-miR-339-5p hsa-miR-33a-3p hsa-miR-33b-3p
hsa-miR-365a-3p hsa-miR-370-3p hsa-miR-378a-5p hsa-miR-382-5p hsa-miR-412-3p hsa-miR-423-5p hsa-miR-4259 hsa-miR-4270 hsa-miR-4271 hsa-miR-4272 hsa-miR-4282 hsa-miR-4289 hsa-miR-432-3p hsa-miR-4324 hsa-miR-4325 hsa-miR-4328 hsa-miR-4458 hsa-miR-450a-1-3p hsa-miR-450b-3p hsa-miR-455-3p hsa-miR-485-3p hsa-miR-493-5p hsa-miR-495-3p hsa-miR-496 hsa-miR-497-3p
hsa-miR-505-3p hsa-miR-507 hsa-miR-513a-3p hsa-miR-513c-5p hsa-miR-514b-3p hsa-miR-5195-3p hsa-miR-520f-3p hsa-miR-521 hsa-miR-524-3p hsa-miR-525-3p hsa-miR-532-3p hsa-miR-539-3p hsa-miR-544a hsa-miR-544b hsa-miR-548c-3p hsa-miR-548d-3p hsa-miR-548k hsa-miR-548l hsa-miR-548n hsa-miR-548o-3p hsa-miR-548p hsa-miR-548t-5p hsa-miR-548x-3p hsa-miR-551b-3p hsa-miR-557
hsa-miR-570-3p hsa-miR-582-3p hsa-miR-586 hsa-miR-590-3p hsa-miR-596 hsa-miR-608 hsa-miR-609 hsa-miR-613 hsa-miR-617 hsa-miR-625-3p hsa-miR-648 hsa-miR-6504-3p hsa-miR-651-5p hsa-miR-665 hsa-miR-6835-3p hsa-miR-6893-3p hsa-miR-7-1-3p hsa-miR-7-2-3p hsa-miR-744-3p hsa-miR-758-3p hsa-miR-885-3p hsa-miR-892a hsa-miR-892b hsa-miR-9-3p hsa-miR-9-5p
hsa-miR-93-3p hsa-miR-933

microRNA set: ACTB
